# presynaptic active zone assembly (GO:1904071)

Organism: Homo sapiens
Source: miEAA, GO Annotations indirect mature

microRNAs (38):
- hsa-miR-127-5p
- hsa-miR-1286
- hsa-miR-136-5p
- hsa-miR-143-5p
- hsa-miR-18a-3p
- hsa-miR-1910-3p
- hsa-miR-1914-5p
- hsa-miR-3155a
- hsa-miR-3155b
- hsa-miR-3166
- hsa-miR-329-3p
- hsa-miR-335-5p
- hsa-miR-3619-3p
- hsa-miR-362-3p
- hsa-miR-375-3p
- hsa-miR-3912-5p
- hsa-miR-3941
- hsa-miR-3944-5p
- hsa-miR-432-5p
- hsa-miR-4436b-3p
- hsa-miR-4632-5p
- hsa-miR-4793-5p
- hsa-miR-484
- hsa-miR-548e-5p
- hsa-miR-591
- hsa-miR-603
- hsa-miR-626
- hsa-miR-6511a-5p
- hsa-miR-6511b-5p
- hsa-miR-6721-5p
- hsa-miR-6735-5p
- hsa-miR-6811-5p
- hsa-miR-6876-3p
- hsa-miR-6879-5p
- hsa-miR-7-1-3p
- hsa-miR-7-2-3p
- hsa-miR-7843-5p
- hsa-miR-8485
